Gene list: Thyroid cancer, papillary
Species: Homo sapiens
Database: Harmonizome dataset CTD Gene-Disease Associations
Link: http://ctdbase.org/detail.go?type=disease&acc=MESH:C536915
Set type: disease
Association: gene-disease associations by manual literature curation
Measurement: association by literature curation

Genes (7):
NCOA4, PCM1, CCDC6, TRIM24, PRKAR1A, TRIM33, GOLGA5
